Organism: Mus musculus
Source: MSigDB 2026.2.Mm, GO biological process

Members (12):
- Aida (axin interactor, dorsalization associated)
- Dnaja1 (DnaJ heat shock protein family (Hsp40) member A1)
- Dusp10 (dual specificity phosphatase 10)
- Hipk3 (homeodomain interacting protein kinase 3)
- Mapk8ip1 (mitogen-activated protein kinase 8 interacting protein 1)
- Nppa (natriuretic peptide type A)
- Pdcd4 (programmed cell death 4)
- Ptpn22 (protein tyrosine phosphatase, non-receptor type 22 (lymphoid))
- Sfrp1 (secreted frizzled-related protein 1)
- Sfrp2 (secreted frizzled-related protein 2)
- Sfrp5 (secreted frizzled-related sequence protein 5)
- Trp73 (transformation related protein 73)

Gene set: GOBP_NEGATIVE_REGULATION_OF_JUN_KINASE_ACTIVITY
negative regulation of JUN kinase activity
Exact source: GO:0043508
